# signal-regulated

Organism: Homo sapiens
Source: Harmonizome dataset Phosphosite Textmining Biological Term Annotations
Set type: biological term
Association: protein-biological term associations by occurrence of biological term in abstracts of publications describing phosphosite on protein
Measurement: association by text-mining

Genes (349):
ABI1, ACACA, ACP1, ADAM17, ADRB2, AGTR1, AKAP12, AKT1, AKT1S1, ALOX5, AMOTL2, AMPH, APBB2, AQP5, ARAF, ARHGAP31, ARRB1, ATF1, ATF2, ATM, ATP1A1, BAD, BAG6, BAK1, BCAR1,
BCL2, BCL2L11, BCR, BDKRB2, BLNK, BMAL1, BMF, BMPR2, BRAF, C5AR1, CACNA1B, CACNA1C, CACNB1, CAD, CALD1, CAMK2A, CAPN2, CAV1, CAV2, CBL, CCND1, CD22, CD6, CD79A, CDC25B,
CDCA5, CDKN1A, CDKN1B, CEBPA, CEBPB, CENPE, CHEK1, CHEK2, CHRM2, CHUK, CIC, CIITA, CILK1, CNN3, CREB1, CREBBP, CREM, CRYAA, CSF1R, CSF2RB, CSF3R, CSNK2A1, CSPG4, CTLA4, CTNNA1,
CTTN, DAPK1, DIAPH1, DLC1, DLG2, DOK1, DUSP1, DUSP16, DUSP6, EEF2, EEF2K, EGFR, EIF4B, EIF4EBP1, ELK1, EP300, EPHA2, EPHB1, ERBB2, ESR1, ETV1, ETV6, EWSR1, EXOC7, EZR,
FGFR1, FLT3, FOS, FOSL2, FOXO1, FOXO3, FOXO4, FPR1, FTH1, GAB1, GAP43, GAREM1, GATA1, GATA4, GIT1, GJA1, GLI1, GMFB, GOLGA2, GORASP1, GRB10, GRB2, GRB7, GRIA1, GRIN1,
GRM1, GSK3A, GSK3B, H2AX, H2BC3, H3-3A, H3-3B, H3C1, HDAC4, HDAC5, HNRNPA1, HRAS, HSPB1, IGF1R, IKBKB, IL21R, INSR, IRS1, ITGB1, ITGB3, ITK, ITPR1, JAK2, JUN, JUND,
KALRN, KCND2, KCNJ11, KHDRBS1, KIRREL1, KIT, KRT17, KRT18, KRT8, KSR1, KSR2, LAT, LCK, LCP2, LEPR, LIFR, LIMA1, LIPE, LY9, MAP2, MAP2K1, MAP2K2, MAP2K4, MAP2K5, MAP3K3,
MAP3K7, MAP3K8, MAPK1, MAPK14, MAPK15, MAPK3, MAPK4, MAPK6, MAPK7, MAPK8, MAPK9, MAPKAPK2, MAPKAPK3, MAPKAPK5, MAPT, MARCKS, MBP, MCL1, MCTS1, MDM2, MED1, MEF2A, MEF2D, MET, MITF,
MKNK2, MRTFA, MTOR, MYC, MYL12B, MYL9, MYOCD, MZF1, NCOA2, NEUROG1, NFATC4, NFKBIA, NOS2, NOS3, NOXA1, NR0B2, NR1I3, NR2C1, NR3C1, NR4A1, NTRK1, NTRK2, NUP153, NUP50, OSTF1,
PAK1, PAPOLA, PARD3, PARP1, PCYT1A, PDE4B, PDE4C, PDE4D, PDGFRB, PEA15, PEAK1, PEBP1, PGR, PIKFYVE, PKN1, PKN2, PLA2G4A, PLCB1, PLCG1, PLD1, PLN, PNPLA8, POLR2A, PPARG, PPP1CA,
PPP1R12A, PPP1R14A, PPP1R1B, PPP2CA, PPP2R5B, PRKAA1, PRKAA2, PRKCA, PRKCB, PRKCD, PRKCI, PRKCZ, PRKD1, PRL, PTK2, PTK2B, PTPN1, PTPN11, PTPN12, PTPN5, PTPN7, PTPRR, PXN, RAC1, RAF1,
RANBP3, RASGRF1, RASGRF2, RB1, RBM17, RELA, RET, RGS13, RGS16, RGS19, RNF2, RORA, RPS3, RPS6, RPS6KA1, RPS6KA2, RPS6KA3, RPS6KA4, RPS6KA5, RPS6KB1, RPS6KB2, RUNX1, RUNX2, RXRA, SCNN1B,
SCNN1G, SERPINF1, SGK1, SHC1, SIK1, SLAMF1, SLC9A1, SMAD2, SMAD3, SORBS3, SP1, SP3, SPHK1, SPHK2, SPRED1, SPRY2, SPSB1, SRC, SREBF1, SREBF2, SSTR2, STAR, STAT1, STAT3, STAT4,
STAT5A, STAT5B, STIM1, STK4, STMN1, STYK1, SYN1, TAB1, TAL1, TEK, TH, TIAM1, TNFRSF1A, TP53, TPM1, TSC2, TTK, TWIST1, VCL, WASF2, WWOX, YWHAB, ZAP70, ZFP36
